# operculohyoid ligament

Organism: Danio rerio
Source: ZFIN single-gene phenotypes, by affected structure or process
Aspect: zebrafish anatomy

Ligament that connects the anterior apex of the opercle to the posterior end of the ceratohyal.  The ligament extends orthogonal and anterior to the opercle.

Genes whose perturbation gives this phenotype (1):
- mef2ca (myocyte enhancer factor 2ca): (ossified) mef2ca<b1086/b1086>; b1212Tg; pd52Tg ZDB-PUB-161030-16; (osteoblast mislocalised) mef2ca<b1086/b1086>; b1212Tg; pd52Tg ZDB-PUB-161030-16; (ossified) mef2ca<b1086/b1086>; b1212Tg ZDB-PUB-161030-16; 1 more

Identifier: ZFA:0005885
Parent terms: is a ligament
